Organism: Danio rerio
Source: FishEnrichr library GO Biological Process 2018
Set type: genes annotated to a Gene Ontology biological process

Genes (9):
rad21a, polr3b, kdm2bb, nipbla, chd7, nucleolin, ddx11, rpap2, nipblb

Set: ncRNA transcription (GO:0098781)
